AR (androgen receptor)
Homo sapiens, ChEA3 tissue library, cervix

Content: genes co-expressed with the factor in samples of this tissue

Co-expressed genes (300):
LRIG1, CALHM2, PDE5A, GSN, LOXL1, MYLK, CYS1, ABCA9, LRRN1, ISLR, SULF1, SGCD, LOXL4, F2R, PNMA8B, ESR1, PDZRN3, PTPRG, MFGE8, LTBP2, LRFN5, CCDC80, AMOT, GYPC, RARB,
PDGFRB, KDR, HYDIN2, SPARC, C14orf132, FRZB, AKAP19, ASPN, THBS2, COL6A1, AEBP1, DCHS1, NDN, C1QTNF7, COL12A1, RSPO1, NR2F2, SNCAIP, HHIPL1, BGN, PKD2, COL6A2, EMILIN1, ANKRD35, TMEM132D,
CYP7B1, MEGF10, MAGEL2, TGFB2, GNA14, SETBP1, ADAMTS7, RASL12, KIAA1755, ACSS3, PRR16, THY1, PAMR1, XG, ANK2, HPSE2, ADAM33, KIDINS220, ALDH1A2, FMOD, HMCN1, GRIA3, EFEMP2, COL14A1, KCNK2,
RIPOR3, COL8A2, COL6A3, TUBA1A, COL6A6, NPR2, C1QTNF5, OLFML3, TMEM204, GPNMB, SELENOP, RP11-578F21.10, FAP, TAGLN, ZNF704, DPP4, PCDHGA3, ZNF135, CLIP2, HEPH, ABCA6, MFAP4, FIBIN, SPON2, PDGFD,
MOXD1, CPXM1, COL21A1, PCDHB5, RNF144A, METTL24, ZNF454, TRO, APPL2, TRIB2, ASAP3, SGIP1, TMEM252, CSDC2, POSTN, CATSPERT, TENM4, TSPAN11, ADCY8, PTN, MGP, OLFML2A, CYBRD1, TRHDE, ADGRL4,
SERPING1, ZCCHC24, LUM, PCDHGA12, MAPK10, TEK, TSPAN9, LRRC17, ST8SIA2, C1S, VIM, CTHRC1, BRINP1, MDK, CTSK, PLPP4, IL33, MEIS2, MAP1A, MAN1A1, SFRP1, PTGDR, CCL11, NLGN1, COL1A1,
CDO1, PCDHGB7, STON1, PCDHGA4, DOK5, JCAD, CCDC178, PBXIP1, CLIP3, PDGFC, KCND2, TMEM35A, STMN2, SMG6, COL16A1, CTSO, PTPN21, DCAF12L2, SERPINF1, GPRASP1, LARGE1, RCAN2, BOC, SNAP91, SFRP4,
MMP2, TMEM215, MAF, NREP, HS3ST5, FZD7, RXFP1, ZNF502, LRRN4CL, NFASC, PRLR, TRPA1, DRAM1, ASTN1, TMEM200A, EDA2R, TCEAL7, NR0B1, GTF2IP4, PCDHA6, DCN, MXRA8, LRCH2, DIP2C, NAP1L3,
NEFM, MAP6, RND3, MFAP5, MMP16, HSPB2-C11orf52, PKIG, SH3PXD2B, SNX9, RBM24, HOXD13, C1R, CDH11, SALL1, CADPS2, TPST1, DACT1, CASP12, CORO2B, VCAM1, KANK2, RSPO2, FAT3, PCDHGB4, PRSS35,
MITF, SPHKAP, PCDH18, COL24A1, DACH1, FYCO1, DIXDC1, PPFIA2, PTPRD, DOCK11, FAM162B, LOC100421166, KRTAP1-5, HSPB6, SCN5A, KCNMA1, COL1A2, ANGPTL2, CACHD1, LAYN, LCNL1, CHRM2, MMP23A, TIMP2, MTCL3,
HOXD12, TCF4, VAT1L, GREM1, TP53I3, ITGAV, PROS1, KLF17P2, HFM1, GAS7, WNT2, ZEB1, EPS8, WT1, NYNRIN, CSRNP3, FAM13B, ALDH1A1, ADRA1D, HSPB2, FAIM2, GTF2A1L, RP11-703I16.3, PCDHGA11, TSHZ3,
BACE1, FNDC1, SCUBE2, FNDC4, SPOCK1, PALLD, LPAR1, GNG8, NBPF14, NIPAL2, EPHB6, MYO1D, TBCK, RAB9B, APBB1, RP11-798K23.5, PRRX1, TMEM200C, NRP2, MICAL1, LRRC32, PCDHGB2, RP13-565O16.2, SPATA18, PCDHGA2
